microRNA set: WP129 Matrix Metalloproteinases
Species: Homo sapiens
Database: miEAA, miRWalk Pathways mature

microRNAs (49):
hsa-let-7e-5p hsa-miR-1-3p hsa-miR-100-5p hsa-miR-103a-3p hsa-miR-124-3p hsa-miR-125a-5p hsa-miR-125b-5p hsa-miR-126-3p hsa-miR-126-5p hsa-miR-132-3p hsa-miR-138-5p hsa-miR-140-5p hsa-miR-143-3p hsa-miR-145-5p hsa-miR-146b-5p hsa-miR-149-5p hsa-miR-16-5p hsa-miR-17-5p hsa-miR-181b-5p hsa-miR-181c-3p hsa-miR-18b-5p hsa-miR-192-5p hsa-miR-197-3p hsa-miR-19a-3p hsa-miR-203a-3p
hsa-miR-204-5p hsa-miR-21-5p hsa-miR-215-5p hsa-miR-221-3p hsa-miR-222-3p hsa-miR-26b-5p hsa-miR-27a-3p hsa-miR-27b-3p hsa-miR-29b-3p hsa-miR-29c-3p hsa-miR-30c-2-3p hsa-mir-31 hsa-miR-31-5p hsa-miR-328-3p hsa-miR-335-5p hsa-miR-338-3p hsa-miR-361-5p hsa-miR-423-5p hsa-miR-451a hsa-miR-519a-3p hsa-miR-519c-3p hsa-miR-519d-3p hsa-miR-9-5p hsa-miR-92a-3p
